microRNA set: EGFR1 Signaling Pathway
Species: Mus musculus
Database: miEAA, miRPathDB WikiPathways mature

microRNAs (14):
mmu-miR-146a-5p, mmu-miR-10a-3p, mmu-miR-181c-3p, mmu-miR-497b, mmu-miR-125b-5p, mmu-miR-23b-5p, mmu-miR-21a-3p, mmu-miR-18a-5p, mmu-miR-135a-2-3p, mmu-miR-143-3p, mmu-miR-18b-5p, mmu-miR-27a-5p, mmu-miR-5100, mmu-miR-155-5p
